r5 part of ventral parvicellular reticular formation
Mus musculus (genes given as human orthologs), Harmonizome dataset Allen Brain Atlas Adult Mouse Brain Tissue Gene Expression Profiles

Set type: tissue
Association: gene-tissue associations by differential expression of gene across tissues
Measurement: gene expression by in situ hybridization

High expression (316):
SAP30L, MRGPRF, SLCO2B1, PIGZ, GINS4, ZC3HC1, MRPL47, PHYKPL, BTBD2, OR4C45, POPDC3, TGFB1I1, IL4, SPDYA, KIF12, EPRS1, GPC2, UBR1, BLMH, PFDN1, ARB2A, CRBN, NAP1L4, SPSB2, BCL2L13,
CASP14, SRP54, IARS2, SPINK5, PTCD2, PRR14L, TRIM42, C1QL4, LGALS1, PLXNA3, ZNF605, PWWP3B, RFK, CRYGB, PTGES3, HTRA1, METAP1, OR8D4, ZSCAN22, BCL6, RUBCN, RND3, SPR, SLC18A3, EID3,
HAO1, TATDN1, HOXD9, ERAL1, LRRC27, SYNCRIP, SARM1, MRPL39, ACADM, ALKBH4, PACRG, SRP19, TAS2R60, C1orf159, TUFM, KLHDC7A, TUBB4A, WNT4, APOBR, BRI3, KRT13, MPPE1, MS4A5, GZMH, SLBP,
CALCB, TNNI2, ACTB, KCNJ1, CHRNA1, FGF18, PAPPA, LRRC14, COQ7, LSM4, WDR7, DDX52, UBE2F, TMIGD1, DIS3, SMU1, BCKDK, PMP22, P2RX5, GPATCH11, CYP7A1, XK, ACTR1A, ITPR3, ZNF638,
CAPN2, PCSK7, SLC5A7, ACTA1, WDR5B, CLPB, EHHADH, TMEM87A, DNAAF11, SLC9A7, NUP54, AKTIP, GPHN, TMEM207, MRPL18, ACBD3, ACAD11, SEZ6L2, USP33, KIF5B, PELI3, MPLKIP, EPHB2, MMP13, MTRFR,
TPD52L3, FGFR1, TMEM86B, UPK3BL1, CAPZA1, SYNC, PLD2, MED30, ZCWPW1, P2RX6, ZDHHC12, QDPR, IHH, PRPH, SLC30A9, INSC, TMEM143, MCAM, MRPL20, RHOV, SAR1B, HSPB2, BSCL2, LYSMD1, VDAC3,
SURF2, NSMAF, GFUS, PLP1, SKP2, ORC5, ASIC5, NDUFAB1, HSPB8, GSTM3, REL, SAMD3, MECOM, MMP9, FLNC, GMPR, COMMD9, NDUFB4, BCL2, ADRA1A, MIEN1, CD55, ASB14, PRXL2B, PPL,
FAM228B, SIAE, NAA10, BCAS3, ADAM19, NFKBIB, PHYHIPL, MVK, TLR8, PROSER1, SENP5, ANXA2, TTC9C, POMT1, FKBP11, HMOX1, ADAMTSL4, KLRD1, PUS7L, CDKN2D, BORA, SNRPB2, KCNJ14, UFC1, UBE2R2,
ENTPD3, FKBP2, KCNK9, SLC16A1, MARCHF5, LRP12, SYT15, PPP2R2B, IFNGR1, ERCC5, UBE2V1, LSM3, NDUFB8, PPP2R2A, SPDL1, GLB1L, GRK4, CD151, SIAH3, CCDC186, GJA3, PDGFD, LAYN, CDK2AP1, NUBP1,
ADIPOR1, PRSS37, ESYT1, TRIP4, SVIP, CD69, ZNHIT1, TBC1D2B, WDR41, MUC6, SIGMAR1, ZZEF1, TMEM147, KLK7, ADAM23, HSPB1, ANO10, ANKRD29, MRPL12, RAB13, BFAR, CHMP3, TYW1, BATF, BIN1,
RAB7B, CA1, PLAAT5, TIMM23, NAPSA, E2F6, PGLYRP2, POLR3G, RAB2B, H1-3, NOP9, TTK, PAFAH1B1, PEX16, LCP1, YTHDF3, LGALS8, CNIH1, ENPP4, CDCA7, EI24, TOP3A, PLAU, TMPRSS5, RARS1,
IL6ST, BCKDHB, VWA5A, FBXO3, P2RY2, CAMK2G, TIMM10, FCHSD2, GRIN3B, ADAM9, ISOC1, SC5D, SLC45A3, ATIC, GLUL, WASHC3, RET, TALDO1, AP3S1, TARS2, MAP1LC3B, GPR143, CHD9, NPAS3, TYW2,
GLRA4, LIFR, APLP1, LAMP1, GLRX3, PLCE1, LMTK1, MTAP, PFKFB2, PAQR7, ABRAXAS2, GLRX, TONSL, OCM, KRT25, SCN9A

Low expression (318):
SLC25A38, PRSS33, IL17RA, NEMP2, KIF4A, OSGEP, PLA2G3, TOM1L1, ALAS2, ALG3, MOV10, LYPLAL1, OR5I1, NECAP2, VAX1, WDR38, RAPGEF6, OTUB2, NOX4, PRSS45P, GCM2, CIMIP5, C3AR1, NPFF, EGFR,
CATSPERG, ZPLD1, SLC6A16, NSMCE4A, GSC2, PLCXD3, B3GALT2, PCDHGA7, NMU, GRB7, ZNF14, CPXM2, LOC152586, CXCR1, UCMA, SPNS3, GPR20, PCDHGB6, HIC1, GPR3, TKTL1, PKNOX2, HK3, TBC1D16, FXYD5,
SCARF1, SSTR1, CCDC59, CCAR1, PNISR, ZFP41, ARID5A, RS1, HIF3A, UNC5D, LCN10, OTUD6A, CD68, NETO2, FRMD6, KDM6A, RTP2, KRT15, PRRC1, UNK, PCK1, FANCB, SERPINA7, NSL1, CEP57L1,
NDST1, MAP7D3, CNFN, ZNF551, APH1B, GLCE, ADAM18, ZNF616, PCK2, ZC3H6, SEC61A1, TNFAIP2, IGFBP1, SLC26A3, CHP2, SIPA1L1, AGMO, RIPOR2, HACL2, DCAF12L2, COL22A1, SDCCAG8, PCDHGA6, HIVEP2, PABPC4L,
PCDHGA10, VPS13B, ZNF865, MMP14, HIPK4, TMEM91, TROAP, ZNF658, SAFB, UGT2B7, PRG2, TIAM2, C8orf76, ZIC1, CPSF7, ZNF292, MAS1, BAHCC1, THBS4, SPATA4, CRNKL1, TULP3, CAMK2A, KCNF1, IL20RA,
SUCLG2, SLC22A6, OR9Q1, ACYP1, RGS12, PIBF1, SEMA3G, FOXS1, DLG3, SNX15, RIC1, ARL4A, IYD, USF3, PNLIPRP2, WFDC5, ST14, NCKAP1L, PLCG1, STXBP2, FAM110D, REC114, AQP2, XRN2, MARVELD1,
PTK2, IGSF6, FBXO48, PKP4, PLK2, UBTF, ATF5, NPAS2, FOXO1, RASD2, SERGEF, FRMPD2, LZIC, RBFOX2, SNX4, NEK8, SLC17A4, IFI44L, CLDN19, TMEM164, KCNU1, NLRP9, LOXL2, ACTL9, MYO1H,
COL8A2, SLC47A1, CIMIP6, OXGR1, C16orf96, DSTN, SLC35D4, LRRC38, SPAM1, MPZL3, EIF4EBP1, SEPTIN12, ZBTB44, DMRTB1, DLGAP1, MARCHF4, GAL3ST3, KIF16B, GLDC, CTDSP1, TRPC7, GPR161, SPMIP8, OR52I2, MPPED2,
CFB, ARHGEF39, CCR6, ALX3, ANKRD60, GPR15, SLC39A1, TNRC6B, SAP30BP, STUM, TNRC6C, SYT1, SCN3A, BCL2A1, IL17RE, ADGRD1, UNC5C, RASAL3, SH3BP2, ALDH6A1, GPR146, SOX4, UBE2D1, LIF, FOXJ2,
TAF6, NAA35, ETV5, BMP2, KMO, KLF4, FZD3, CNOT3, PTPN2, SPAG8, PCOLCE, PDZRN3, JAG1, EDN1, BHLHE40, TXN2, SRSF6, ADAMTS8, GDF1, EBF1, PPP1R16A, RREB1, CYRIA, GRIK3, SNX33,
ZNF565, EPOR, DIDO1, URM1, BORCS7, TMEM52, FGF8, OPN3, ARHGAP32, CYP2C8, RPP25L, FGF5, TSNAX, MTARC2, ZIC2, KLK12, OSR2, OSBPL3, SLC60A1, ZFP36L1, DRD1, RFX4, ABTB2, GPR26, PLK5,
SLMAP, PPP1R10, GP9, HLTF, SMC4, LSM6, SAMD8, FOS, GRIK4, TBPL2, DPY19L3, PRSS57, KLHL41, CD300A, VEGFA, CXCL14, AQP3, GASK1B, KCTD12, FKBP10, OR10J5, FER1L5, IFT38, SUSD5, HES1,
KLF5, LAMP3, TTYH1, STARD8, PDX1, ANPEP, ZDHHC23, CSF2RA, LPAR5, LRRK2, BTNL2, TRIO, TRAF4, EMILIN1, FOXF2, CCR8, ZNF346, SLC2A13
